Organism: Homo sapiens
Source: miEAA, GO Annotations indirect mature

microRNAs (42):
hsa-miR-6884-5p, hsa-miR-4433a-3p, hsa-miR-888-5p, hsa-miR-4659b-3p, hsa-miR-5192, hsa-miR-4722-5p, hsa-let-7a-3p, hsa-miR-940, hsa-miR-3664-3p, hsa-miR-6740-5p, hsa-miR-3929, hsa-miR-485-5p, hsa-miR-193b-3p, hsa-miR-27a-5p, hsa-miR-767-3p, hsa-miR-300, hsa-miR-4478, hsa-let-7b-3p, hsa-miR-4666a-3p, hsa-miR-203a-3p, hsa-miR-7160-5p, hsa-miR-3157-5p, hsa-miR-4659a-3p, hsa-miR-4691-3p, hsa-miR-4768-3p,
hsa-miR-4695-5p, hsa-miR-1827, hsa-miR-381-3p, hsa-miR-124-3p, hsa-miR-98-3p, hsa-miR-511-3p, hsa-miR-665, hsa-miR-4778-3p, hsa-let-7f-1-3p, hsa-miR-192-5p, hsa-miR-100-3p, hsa-miR-3934-3p, hsa-miR-6808-5p, hsa-miR-603, hsa-miR-8485, hsa-miR-4649-3p, hsa-miR-6893-5p

microRNA set: negative regulation of bone mineralization involved in bone maturation (GO:1900158)
